Structure: antennal basiconic sensillum ab7
Species: Drosophila melanogaster
Database: Alliance of Genome Resources curated wild-type expression
Description: Small antennal basiconic sensillum innervated by the dendrites of two olfactory receptor neurons, expressing Or67c and Or98a (Couto et al., 2005; Grabe et al., 2016).
Identifier: FBbt:00067026
Parent terms: is a small basiconic sensillum of antennal segment 3

Genes expressed here (6):
- Obp19a (Odorant-binding protein 19a): (adult stage, RNA in situ) PMID:27845621
- Obp28a (Odorant-binding protein 28a): (adult stage, RNA in situ) PMID:27845621
- Obp83a (Odorant-binding protein 83a): (adult stage, RNA in situ) PMID:27845621
- Obp83b (Odorant-binding protein 83b): (adult stage, RNA in situ) PMID:27845621
- Or67c (Odorant receptor 67c): (adult stage, in situ reporter); (adult stage, in situ reporter) PMID:16139208; 1 more
- Or98a (Odorant receptor 98a): (adult stage, in situ reporter) PMID:27845621
